Gene list: auditory behavior
Species: Homo sapiens
Database: Harmonizome dataset GO Biological Process Annotations 2025
Description: The behavior of an organism in response to a sound. (Gene Ontology, GO_0031223)
Link: http://amigo.geneontology.org/amigo/term/GO:0031223
Set type: biological process
Association: gene-biological process associations from curated gene annotations
Measurement: association by literature curation

Genes (9):
- DCANP1 (dendritic cell associated nuclear protein 1)
- SLC6A4 (solute carrier family 6 member 4)
- STRA6 (signaling receptor and transporter of retinol STRA6)
- CNTNAP2 (contactin associated protein 2)
- NRXN2 (neurexin 2)
- NRXN1 (neurexin 1)
- TIFAB (TIFA inhibitor)
- SHANK3 (SH3 and multiple ankyrin repeat domains 3)
- NEUROG1 (neurogenin 1)
